Organism: Homo sapiens
Source: Enrichr library Rare Diseases AutoRIF ARCHS4 Predictions
Set type: genes associated with a disease
Resource: https://amp.pharm.mssm.edu/geneshot/

Genes (200):
ABCC1, ABCD1, ACSL1, ACTN1, ADAM9, AHNAK, AKT1, ANAPC2, ANO6, ANXA11, ANXA6, APLP2, ARAP1, ARHGAP31, ARHGEF11, ARHGEF2, ATP13A3, ATRN, BCL3, C1QC, C1R, C1S, CAPNS1, CD14, CD68,
CD81, CDC42BPB, CDC50A, CEBPB, CHMP4B, CHPF2, CIC, CLCN7, CSF1R, CTDSP1, CTSA, CTSB, CTSD, CTSZ, CYFIP1, DAB2, DENND5A, DNASE1L1, DNM2, DRAM1, ECE1, EHBP1L1, EHD1, EMILIN2, ENG,
EPAS1, FAM20C, FCGRT, FLII, FLNA, FMNL3, FNDC3B, FOSL2, FURIN, GAA, GAK, GASK1B, GNAI2, GNS, GRINA, GRN, GSN, H6PD, HDLBP, HEG1, HEXB, HTT, IGF2R, IL13RA1, INF2,
INPPL1, ISY1-RAB43, ITGB1, ITGB5, KIF13A, LAMB2, LAMC1, LAMP1, LASP1, LHFPL2, LMNA, LRP1, LRP10, MAN2B1, MAN2B2, MAP3K3, MAPKAPK2, METRNL, MGAT1, MINK1, MMP14, MOB3C, MOGS, MVP, MYH9,
MYO1C, MYO9B, NACC2, NAGLU, NCOR2, NDST1, NFE2L1, NIBAN2, NID1, NINJ1, NOTCH2, NUCB1, OGFR, OGFRL1, PACSIN2, PDCD1LG2, PFKFB3, PHRF1, PICALM, PLAUR, PLEKHM2, PLEKHO2, PLXNB2, PLXND1, PNPLA6,
PPARD, PPP1R12C, PPP1R9B, PSAP, PXDC1, RAB35, RAB5C, RAPGEF1, RIPK1, RRBP1, RXRA, SASH1, SBNO2, SDF4, SEC61A1, SEPTIN9, SH3PXD2A, SIGLEC1, SIRPA, SKI, SLC12A4, SLC15A3, SLC16A3, SLC38A10, SLCO2B1,
SNX18, SNX33, SNX9, SPHK1, SPSB1, SPTBN1, SQOR, SQSTM1, STAB1, STAT6, STOM, SUN2, SUPT6H, TAOK2, TBC1D2B, TBC1D9B, TCIRG1, TEP1, TFE3, TGFBR2, TGOLN2, TIMP2, TLN1, TLR4, TMBIM1,
TMEM127, TMEM63B, TNFRSF1A, TNIP1, TNS1, TNS3, TOM1, TPCN1, TPM4, TPP1, TRAPPC10, TRIM25, TRIP12, TSPAN4, TYMP, UBR4, UPF1, VASP, WDR1, WDR81, ZC3H7B, ZDHHC5, ZNF710, ZSWIM8, ZYX

Gene list: Moyamoya disease
